# regulation of neuronal synaptic plasticity (GO:0048168)

Organism: Drosophila melanogaster
Source: FlyEnrichr library GO Biological Process GeneRIF
Set type: genes linked to the term through PubMed papers that mention both

Genes (15):
- Acam (Androcam)
- Arc1 (Activity-regulated cytoskeleton associated protein 1)
- Atg5 (Autophagy-related 5)
- Atg7 (Autophagy-related 7)
- chinmo (Chronologically inappropriate morphogenesis)
- EcR (Ecdysone receptor)
- Esyt2 (Extended synaptotagmin-like protein 2)
- G9a (G9a)
- Gug (Grunge)
- mir-34 (mir-34 stem loop)
- Nlg4 (Neuroligin 4)
- Obp69a (Odorant-binding protein 69a)
- tkv (thickveins)
- mTor (mechanistic Target of rapamycin)
- trr (trithorax-related)
